Organism: Homo sapiens
Source: Enrichr library ENCODE and ChEA Consensus TFs from ChIP-X
Set type: target genes near binding peaks of a transcription factor in ChIP experiments

Genes (1056):
FBXL12, NDUFAF7, DTL, SLC25A16, PBX2, LPXN, H3C2, PGK1, TNPO3, BSPRY, SMARCD2, CASP9, WDR43, CCP110, SEPTIN2, FANCI, OXA1L, MBD6, ENG, HAT1, BIRC5, ZSWIM8, LYN, HEXIM1, ZNF445,
RINT1, RAB6A, ITGB2, AP2M1, HECTD1, UBAP2L, MYD88, EBAG9, SH3BP1, TRIB1, CD37, NCF2, CNST, ARF6, NME7, LMNA, PELI1, MPHOSPH8, NAIF1, PCNP, TXNRD3, ACTR2, TBCC, CNKSR3, ZC3HAV1,
PTPN1, AHI1, MAML1, CRLF3, ZBTB1, JAK1, FAM120B, LYRM2, YIF1B, PKN1, BANF1, RPL13, TBC1D14, PALB2, LSM2, STAP1, SNX22, ITPRID2, EIF3K, VPS8, PROS1, NOL6, BHLHE40, RGL2, UTP23,
FLNC, CMTR2, DYNC2I2, PPP4C, RALB, LRP10, STAM2, COMMD6, SCARNA2, ZNF878, DNTTIP1, BBS10, TBC1D10C, ARAP3, SLTM, DNASE1L1, CTSS, MTMR14, EIF4EBP2, RTTN, VRK1, ZNF263, UBAC2, TDG, LTA4H,
CBFA2T3, SLC25A19, ELF1, EHD1, RPL6, VMP1, ATL1, IPO8, BNIP3L, TRAF1, MANBA, MOB1A, MALT1, HHEX, GDPGP1, TTYH2, DOT1L, ABCC1, NUB1, RNF13, MYO9B, RBM34, IKZF1, CLASP1, DYNLT2,
CTSZ, COMMD10, SRRT, MED15, THUMPD3, YARS1, PRPF4, LOC102288414, FLI1, PPP2R5A, POLR3D, DDX55, SUPT4H1, DNAJC5, SEPTIN1, DLG4, AP1M1, OTUB1, DGKZ, TRAF3, EIF3J, SAFB2, CD14, RHOBTB1, IRF5,
SAP30L, TBC1D1, ARHGAP6, RAD51, KLHL42, ANKRD16, TYW1, BUB3, CCL4, MED30, PODXL2, DNAAF5, PRCC, MAPKAPK2, RANBP9, ASXL1, BCS1L, FRS3, TMEM106B, TEC, TRIM25, BFSP1, ARID4A, CTU1, CKS2,
NOL12, COX16, SYK, LSM4, CSNK1G1, SASS6, RAB1A, ARPC1B, SPPL2A, TFG, UBAP1, SNAP29, FAM114A2, PRR13, NDUFV1, GPAA1, CCND3, TOR1B, CDC42SE1, CD53, CD68, PLAT, PTGIR, IRAG2, SP100,
OMA1, DELE1, CALU, ID3, DHX8, LILRB3, UPF2, SART3, OSTF1, FOXO3, MGAT2, RPRD2, PACC1, C12orf57, TMEM33, CWC22, ELP3, LST1, DYNLT2B, RPS27A, SLC15A3, NDUFS8, OXLD1, PSMB8, S100A4,
TLK1, C16orf54, GABARAP, AMZ2, MAP3K20, ANAPC4, FAM32A, TMEM123, NDUFB9, MORC3, EIF4A1, AZI2, UBP1, FARSB, FBXO24, UCP2, LSP1, MX2, TMEM184C, EIF4E2, TNIP1, REEP5, LUC7L, BTG1, RHEX,
BTRC, DCTN4, POR, METTL23, UBC, TMBIM6, PSEN1, NBR1, CRTC2, LAMP1, CHPF2, CDK5RAP3, ELP2, EIF5, STK11IP, NUP214, PLEK, MTMR2, CS, LRRK1, ITPR1, CLPP, DUSP5, FNTA, BIRC3,
MTMR6, RINL, SRPK1, CNBD2, MIS18BP1, ENTR1, MAEA, SYNGR4, PPP3R1, FCGR1A, GMPR2, KPNA4, USE1, DNAJB6, SHISA5, RFX7, HRH1, EFHD2, RPL38, VAV1, GTF3A, CCR1, VAC14, GARS1, RPL18A,
ZNF385A, NDUFS4, ANKHD1, SYF2, TWF2, TNFRSF1A, SLC25A45, PTPN2, THOC5, TICRR, ERLIN2, BAG6, CRCP, DOK3, GIMAP6, CSNK1A1, LCP1, MCM7, SPIDR, TGS1, PRR14L, PPIL3, ALOX5AP, RHOG, CLDND1,
RBM38, FRAT1, MAP3K8, ACTR1A, LCP2, BAMBI, RPS19BP1, RAB20, PIK3R5, BRK1, ZNF225, CMTR1, PIGT, PDXP, TLR9, APBB1IP, MANBAL, SPR, SNX30, LIMS1, CYB5R1, KLHL28, TNFAIP3, TRMT10A, COG8,
MAP3K3, SCP2, TADA3, CCNG1, FAM219A, IVNS1ABP, ARPC4, UNC50, TUBA1C, FAF1, PSAP, GLTP, RASAL3, CORO1B, PGGHG, SNRPD2, PPP2R5C, PLEKHA4, TICAM2, TLN1, EEA1, HERPUD2, DNAJC9, RRP12, DDX39B,
RUBCN, CCT4, GPATCH2L, VPS16, ABCG1, PTGR2, IMMP2L, FEM1A, SMIM15, MGAT1, ZNF574, CLTA, TNNI2, TRNT1, CYTH4, NEMP2, CASP8AP2, TOR4A, TAGAP, IFT122, SH3BP5, ORAI3, UFC1, FAM174A, ELOVL6,
CBFB, GCC2, BSDC1, PIGG, PIK3CD, ELP5, SF3B4, PPP1CB, IER2, ELOVL1, YWHAB, CD84, RPS15, PGAM1, TRMT112, ZNF646, KDM4C, TMCO1, MSTO1, NFAT5, HCLS1, AHNAK, EEF1G, UBTD1, RGS10,
TRIAP1, RSL24D1, MOB1B, CIAO2B, ATP2A3, TOGARAM1, VPS35L, PLPBP, DGUOK, CNPY3, ASTE1, PARVB, MAD2L1, SENP7, RNF4, MGRN1, TBC1D10B, ADNP, RANBP2, NEAT1, TAX1BP1, CBX8, PRKCSH, NCF4, OSBPL2,
SLC30A6, TBC1D22A, LY96, CCNT1, TAF5, ATP6V1A, GUSB, DOCK8, FNBP4, APH1A, IFNAR1, ARHGAP9, ACAP2, DDIT3, ZNF182, KLHDC1, PTPRCAP, GPSM3, NT5DC1, TOB2, CEBPB, PADI2, VGLL4, KIFC1, LRIF1,
TSEN54, PTK2B, SF3A1, NT5M, CMAS, SMAD2, CTBS, PLPP5, CELF2, SSBP1, UVRAG, DOHH, CCNT2, MPDU1, PDIA3, H3C6, DVL2, PLPP6, ARAP1, FRG1, PRIM2, CASP8, CFP, PNKD, INPP5D,
SYT11, FANCE, CDKL3, GALNT4, RXRB, NSFL1C, GMIP, ADPGK, ADGRE4P, UNC93B1, NUDT15, SP110, ARSG, AAR2, GNAI3, ETF1, TSLIG1, ZNF48, CDK19, WDR70, TSPAN32, COMT, SLC6A6, NEDD4, KLF7,
LRRC25, ANGEL2, CITED2, FLOT1, ARHGEF2, LDB1, IGFBP4, GPD2, CIZ1, PTGS1, TSEN34, GSTO2, NDUFS2, CTDNEP1, SNX10, DAZAP1, RPL27A, LAMC1, ASXL2, NDUFA7, CDC16, VRK3, CCDC126, CSF1R, CCNDBP1,
CHMP1B, ARHGAP27, RPL8, RUFY1, EXOSC4, VASP, NRM, SLC35B2, HM13, CPEB2, PRTN3, H3C8, COG4, RPS3, ARPC2, SLC22A15, UBE2S, DCLRE1C, PML, PPP1R18, TGIF2, BCL2A1, NCF1, UBE2G1, EEF1B2,
CDK5RAP2, NIBAN1, ASCC2, STK40, EMP3, ZGPAT, ALG1, RPL17, WDR89, AP4E1, IQGAP2, RAB3IL1, HNRNPUL1, ABRACL, PCNX4, YTHDF3, GMFG, CRADD, ABRAXAS2, NAA60, PUM3, MGA, RAB3GAP2, DENND4B, TPP2,
PLXNA2, LYL1, ELMO1, PAK2, BBS9, SEC24C, DYNLT4, PITPNM1, EIF2B2, ACP3, IREB2, PTAFR, BST1, BCL2L1, ZNF473, IPCEF1, EIF3A, MRPL12, ATP6V1D, POGZ, GLS, SSH2, LRCH4, LPCAT2, RTN4,
PES1, NFKB1, FCGR2B, NARF, CUL7, BRAT1, MTHFD1L, DNASE2, ITGAL, IRF2BPL, G2E3, MCTP1, RBL2, EXOC7, DOCK2, AURKAIP1, CFL1, SNX17, TOX4, MYG1, OPTN, FIBP, DAXX, KIF18B, RUNX1,
CFAP20, ISG20L2, CDK8, ZNF274, ANKRD44, ING4, ZBED5, ZC3H8, NOP2, SAMSN1, YWHAZ, MKS1, TP53INP1, FMNL1, LUZP1, ANKLE2, MAN2B2, CDC26, ICAM1, MESD, PTPN18, EMILIN2, BCL11A, TRAPPC4, PEF1,
SEC11A, CAPZA1, CDC42, ZNF24, TRAPPC5, KHDC4, CLEC10A, METRNL, ZNF444, TMPO, MOSPD3, HNRNPF, PIK3IP1, RAD1, CDCA5, ACTR3, CCR7, CD82, STOM, DBP, VPS54, EIPR1, JUNB, GPR160, ATXN7L1,
STK16, CD300LF, PTPN6, PHF14, PLCG2, PARP11, GIN1, H4C9, RFX1, RNF41, SH3TC1, MEF2D, GRHPR, FBXL9P, OAZ1, KIAA1191, TPTE2, RPS14, SF1, TYROBP, NOSIP, HDDC2, PURB, MAPK1IP1L, ARMC7,
ADORA3, ITGAV, WDR90, TESPA1, PI16, ATG5, TAOK3, SEC23IP, BRCA2, PRAM1, MYL12B, CAB39, RNGTT, RPS19, BCL2L11, SF3B1, MNT, CNR2, ACBD5, SCIMP, JDP2, SP1, CANX, RMND1, NCEH1,
ARRB2, RPL36A, SRFBP1, ELOC, YPEL3, RAD54B, CGAS, CC2D1B, GNB2, DCTN5, SLC3A2, GPR84, RSPH3, DAPP1, NUDT21, RPL23, RNASE6, KLHL27, ARPC5, SAMD10, MTF1, AP1B1, GNG2, ZNF710, GTPBP4,
MRPS18B, TENT2, CHURC1, ZSWIM6, STARD3, CLHC1, FERMT3, PIM3, HPS6, FTL, LPAR5, ITPR2, METTL8, TM2D1, FARS2, RGS14, CNOT8, DBNL, CANT1, TSSK6, N4BP2, TARS2, KDM6B, WDR55, POLD1,
RUFY4, ANO6, AP2A1, CD72, STRADA, CUX1, PSMB3, PRP4K, UBXN1, RGS1, NSL1, PEX6, MATR3, SLC29A1, TRIM8, TRPV2, RBM25, CAPZA2, TACC3, SRSF4, IRAK4, BTBD2, ISG20, ZC3H4, TALDO1,
TXN2, DENND4A, AKR1B10, IRF2, KLF9, TCHP, MIB1, PIGF, TRMT44, ZNF609, GPN2, CSF2RB, TIMM8B, DEPDC5, COLGALT1, CAPN10, DAZAP2, MTMR4, PFDN5, ZNF235, HCST, PGGT1B, MCL1, RPL10, NCKAP1L,
TTC1, ARMC5, TRIM34, PICALM, ARHGAP1, RPL27, ZSCAN12, STK38L, PARS2, NUP155, EIF4ENIF1, DUS3L, PRRG2, PPA2, ACYP2, TRAF3IP3, OSM, PPP4R3B, ZC3H18, CD300A, ZNF384, USPL1, TOR1AIP1, RPL41, RRP7A,
ZNF668, STK4, ACCS, UBE2E1, PEX7, STAT3, MDC1, KIF20B, ARHGAP30, GGA1, CCDC28B, RSBN1, KLHL36, STOML1, TRUB1, MIR142, PAQR7, TMX1, TXNL4B, TPR, PGAP6, ARL6IP1, CKS1B, XIAP, HIVEP3,
TUT1, SLFN13, AP1S2, CDK11B, CLASRP, ITPKB, MRPL52, RNF20, PRKAG2, PSMA5, PRCP, ANKRD13A, AGPAT4, MAPRE2, PCYT1A, HIBCH, CDKN2AIP, SPTAN1, OTULIN, DOCK11, MICU1, OGFR, PPRC1, G3BP1, PTPRJ,
ARPC3, EFCAB14, LAMTOR2, MRPL58, COX6A1, ARPP19, RPS11, KLHDC10, SUPT3H, CUEDC2, RPS21, INCENP, UFM1, KREMEN2, LAPTM5, TAF13, AGPS, KDM5A, TNFAIP8, TNNI3, SDHAF1, AGPAT1, ZC3H10, SRF, ELK4,
CLK2, CCM2, DNMT3A, FFAR4, ELOVL5, DENND1C, GORASP2, PLSCR1, RASGRP4, XRN2, PHF12, FBXO38, KLF16, NXF1, SYNCRIP, UGGT1, KIF3B, SLAMF6, DCPS, SLC7A7, MATCAP2, ARHGAP25, HLA-A, PTPN12, NIP7,
ZNF512, E2F4, MUTYH, EXD2, COX14, TRMT2A, JMJD1C, TUSC2, DUSP6, ROCK2, PRKD2, LAMTOR4, PCMT1, CLTB, MTPN, G6PC3, TRAF7, RNF114, SPRED2, POLR3B, PIAS1, RPS25, RPL28, ZDHHC5, EIF3M,
NFKBIE, RIC8B, PCK2, SRA1, WDR75, SAMD8, GSK3B, PHF23, TRAPPC9, ODAD4, RPL37, ZBTB17, ACTA2, TRIP10, CNRIP1, SERINC5, SLC43A2, NDUFB5, TIMM29, AIF1, ADSL, ALDOA, FOS, POLR2G, PGAP3,
GTF2H1, M6PR, RAB5A, ADGRG5, TRIT1, SSH3, PLD4, TRIM33, FGD2, AGBL5, APOBR, RSPRY1, SNRNP48, SECISBP2L, OSGIN1, VAMP1, BTK, SCGN, NRDC, B2M, THAP1, SNAPC5, THOP1, SPHK2, POLD4,
DHRS9, ICE2, SMCR8, TCIRG1, PATZ1, PF4

Set: SPI1_CHEA
